phosphatidylcholine metabolic process
Homo sapiens, Harmonizome dataset GO Biological Process Annotations 2023

The chemical reactions and pathways involving phosphatidylcholines, any of a class of glycerophospholipids in which the phosphatidyl group is esterified to the hydroxyl group of choline. They are important constituents of cell membranes. (Gene Ontology, GO_0046470)

Link: http://amigo.geneontology.org/amigo/term/GO_0046470
Set type: biological process
Association: gene-biological process associations from curated gene annotations
Measurement: association by literature curation

Genes (56):
ABCA3 ABHD3 ABHD4 APOA1 APOA2 APOA4 CETP CHAT CHKA CHPT1 ENPP2 GPAT4 GPLD1 LCAT LIPC LPCAT1 LPCAT2 LPCAT3 LPGAT1 MBOAT1 MBOAT2 MBOAT7 MFSD2A MUC1 NR1H2
NR1H3 PCYT1A PCYT1B PLA2G10 PLA2G15 PLA2G1B PLA2G2A PLA2G2D PLA2G2F PLA2G3 PLA2G4A PLA2G4C PLA2G5 PLA2G6 PLA2G7 PLAAT1 PLAAT2 PLAAT3 PLAAT4 PLB1 PNLIPRP2 PNPLA8 PON1 SLC27A1 SLC44A1
SLC44A2 SLC44A3 SLC44A4 SLC44A5 TMEM86B TSPO
